spinal muscular atrophy with progressive myoclonic epilepsy
Homo sapiens, Rat Genome Database disease ontology annotations

A motor neuron disease characterized by severe and progressive myoclonic epilepsy and lower-motor-neuron disease that has material basis in homozygous or compound heterozygous mutation in the ASAH1 gene on chromosome 8p22.

Identifier: DOID:0111527
Synonyms: hereditary myoclonus and progressive distal muscular atrophy; hereditary myoclonus-progressive distal muscular atrophy syndrome; hereditary myoclonus with progressive distal muscular atrophy; Jankovic Rivera syndrome; SMA-PME; SMAPME
Parent terms: is a autosomal recessive disease; is a childhood spinal muscular atrophy; is a distal myopathy; is a progressive myoclonus epilepsy
Evidence codes: IAGP association of genotype and phenotype; ISS sequence or structural similarity

Genes annotated directly (1):
- ASAH1 (N-acylsphingosine amidohydrolase 1): IAGP from ClinVar; IAGP from OMIM; IAGP from ClinVar PMID:16199547; 3 more
